Organism: Homo sapiens
Source: ChEA3 tissue library, breast
Content: genes co-expressed with the factor in samples of this tissue

Co-expressed genes (300):
ZNF687, SETDB1, BRF1, TUBD1, SLC12A9, CASTOR3P, PPM1D, PRMT6, PSMD6, FBXO22, RPS6KB1, APPBP2, ZNF425, HEATR6, RAD51C, TRIM37, DNPEP, BCAS3, TCF25, ZNF48, AP4B1, TSEN54, SYTL2, PPP1R37, AFG3L1P,
WDR59, DBNDD1, NPEPL1, FBXL22, TBC1D30, RPS6KL1, TBX2, PRRT3, TEDC1, ZNF839, WDR73, NCOA3, ZNF785, SPATA2L, USP32, RNF223, RBBP8NL, CEP15, CCDC142, RMND5B, DRC4, BRIP1, TPTE, TLK2, RP11-382A20.3,
LLGL2, NOC2LP1, XRCC3, CHFR, KRT18, SEMA4C, TRMT2B, KLHL36, MLYCD, CSDE1, BCAS2, SULF2, METTL2A, TRPM7, ZNF629, NRCAM, TUBA5P, PARD6B, HIPK1, MYO5C, DNASE1L2, SIKE1, INTS2, SAMD15, EHMT1,
CACNB3, ZNF646, C21orf58, TRIM33, EHMT2, ALKBH4, PACS2, SPTSSB, GATAD1, ZNF512B, MREG, SYNE4, RABEP2, LARGE1, WDR97, PHLPP2, AC136289.1, P2RX4, BANP, ZNF714, DTNA, BPTF, GAN, DCAF4, NRAS,
ADRA2C, ZNF217, TOGARAM1, NINL, THOC7, SMARCD2, CLN6, PFDN4, BOLA1, XIAP, C20orf204, CNNM3, EXOSC6, ZNF783, CCDC170, ABCB9, ABHD11, TTC3P1, HAGHL, CHD6, HENMT1, NELFCD, TTF2, AARS2, EMP2,
DSCAM, RNF31, ADAMTS19, N4BP3, DCLRE1B, ALG1L1P, SPPL2A, ZNF572, PPP1R13B, FCSK, RPUSD1, AKT1, EPHA1, FBXL19, AP4E1, GABPB1, BAGE2, ZNRF1, ESRP2, AP5Z1, CCDC83, MARVELD3, KLHDC4, ZSWIM5, USP8,
CLDN9, ZNF765, ACSF3, ZNF789, FAM106DP, FTSJ3, DNAJC22, TRIM45, ATAD2B, FBP1, RDH13, ABAT, SH3GL1P3, PYCR3, RP11-43F13.1, MAZ, ZNF250, RASEF, ASCL2, STARD10, KRT8, ZNF282, TARBP2, ZNF837, TYW2,
ATP9A, EPB41L5, BMP7, JRK, MED13, PGAM5, VHL, NADSYN1, SPDYE3, PCDHA13, GRHL2, THEM6, SLC4A2, MTA1, SF3B3, ARHGEF16, ZNF398, ZNF627, B3GALNT1, VSIG10, ZNF213, PDPK2P, RAB40C, CCDC162P, COG8,
SSPOP, AKAP9, CACNA1H, GFRA1, AC009237.8, NMD3, EPHB4, PI4KB, ANKRD39, KRABD5, FAM185A, TPD52L1, ATP2C2, IPO4, GALNS, ZNF324B, CROCCP2, CIAO3, PANK1, PMM2, DTD2, ZC3H4, WWOX, STAP2, RABL6,
BRI3BP, RNF115, ZRANB3, SLC25A10, DGKZ, PCDHA7, ZNF778, SMARCA4, PPP1R16A, ZFP30, ARHGDIG, PCNT, ZNF761, CAPN15, HOOK2, ALDH16A1, RECQL4, ABHD16B, POLE, ZNF467, IQANK1, GSTZ1, XRCC2, CCDC85C, H3C6,
ZNF497, CACNG4, AP5S1, RANBP17, CCDC78, AACS, FREM2, DDX43, LEO1, EP400P1, ZNF768, DGKE, DOK7, AK7, FUT9, ASPSCR1, ANKS3, ZSCAN2, SULT2B1, IREB2, SGSM2, C2orf81, ZNF500, CLK3, ZNF124,
SLC19A1, SMG8, PLEKHH1, C2orf15, SYT10, TRNT1, ZBTB42, PRPF6, RBAK, USP6, KIF22, MCRIP2, KICS2, TBC1D10B, ZNF236, ZNF564, DNASE1, SPATA13, ZNF433, KCNJ11, SCRIB, CTU2, TELO2, ARSG, SAPCD2

Transcription factor: ZNF786 (zinc finger protein 786)
